Compound: brefeldin A
Species: Homo sapiens
Database: DSigDB
Evidence: text mining of abstracts

Genes named with it (48):
- ATP1B1 (ATPase Na+/K+ transporting subunit beta 1): PMID 22194596, 22207755, 21034850, 21265006, 22234896, 22234896
- PRDX2 (peroxiredoxin 2): PMID 21585341, 20642861, 23594614, 23737521, 23737521, 21298055
- CEBPZ (CCAAT enhancer binding protein zeta): PMID 20526696, 20182029, 20182029, 22753273, 22753273, 20457250
- ARF1 (ARF GTPase 1): PMID 24100140, 22158626, 20709080, 23255605, 21034850, 20504936
- INS (insulin): PMID 21957263, 20802151, 22399686, 23630453, 23630453, 22483750
- TNF (tumor necrosis factor): PMID 22850275, 20363880, 22762377, 22594821, 20043878, 21911466
- TFAP2A (transcription factor AP-2 alpha): PMID 23761069, 20442321, 22553349, 23190214, 22022230
- SLC5A1 (solute carrier family 5 member 1): PMID 20951116, 21406183, 23010278, 23774524, 22407360
- HPD (4-hydroxyphenylpyruvate dioxygenase): PMID 22719945, 24886483, 20870767, 24416097, 21750730, 20935209
- IL5 (interleukin 5): PMID 24571327, 22875609, 22374399, 23163883, 22957103, 20516080
- PTGES2 (prostaglandin E synthase 2): PMID 21722633, 19906930, 24058576, 20504936, 20854417, 20164217
- GJA1 (gap junction protein alpha 1): PMID 24163432, 23800832, 22722762, 22722762, 24015194, 24047499
- XBP1P1 (X-box binding protein 1 pseudogene 1): PMID 23973996, 23868061, 20526696, 23737521, 23737521, 23497519
- ARF6 (ARF GTPase 6): PMID 20709080, 23950892, 21178106, 22053287, 22998223, 22962618
- HK1 (hexokinase 1): PMID 22166221, 20139709, 22189896, 22270541, 22583083, 22914645
- MAPK3 (mitogen-activated protein kinase 3): PMID 23215459, 23262137, 20189952, 23146721, 23307791, 20093398
- WDTC1 (WD and tetratricopeptide repeats 1): PMID 21801289, 23485713, 20854417, 23457617, 23097452, 20140196
- CDT1 (chromatin licensing and DNA replication factor 1): PMID 22719945, 22492845, 20015290, 20015290, 20015290
- SAR1A (secretion associated Ras related GTPase 1A): PMID 20121448, 20545908, 21729698, 22120531, 23137810, 20937765
- HSPA5 (heat shock protein family A (Hsp70) member 5): PMID 21729698, 22120531, 20526696, 20182029, 21088866, 22821197
- MTG1 (mitochondrial ribosome associated GTPase 1): PMID 23390202, 23255605, 20504936, 23872273, 22773752, 23457617
- CRELD2 (CRELD disulfide isomerase 2): PMID 21729698, 21729698, 21106106, 21106106, 24687431, 24687431
- OPTN (optineurin): PMID 20709080, 23097452, 24405299, 21909260, 22762377
- P2RY2 (purinergic receptor P2Y2): PMID 22194716, 22194716, 23858006, 23918924, 24047499, 24047499
- IL6 (interleukin 6): PMID 22196984, 22196984, 22594821, 24766647, 24489312
- IFNA1 (interferon alpha 1): PMID 23996264, 22683545, 24827739, 22209981, 22762377, 22594821
- TRAPPC9 (trafficking protein particle complex subunit 9): PMID 23623062, 22253704, 23647253, 20452969, 20452969, 20452969
- RAB7A (RAB7A, member RAS oncogene family): PMID 24587025, 23345514, 23345514, 22991200, 22914645
- APP (amyloid beta precursor protein): PMID 23616534, 22553349, 22553349, 22553349, 22570480, 22902879
- RASGRF1 (Ras protein specific guanine nucleotide releasing factor 1): PMID 22492845, 19906930, 20709080, 23621857, 20854417, 20854417
- ATF6 (activating transcription factor 6): PMID 22465121, 21106106, 23737521, 20959717, 23497519, 23497519
- CD4 (CD4 molecule): PMID 23996264, 20926955, 20970671, 22594821, 23012848, 24489312
- PTK2B (protein tyrosine kinase 2 beta): PMID 24090963, 23735862, 23735862, 23188060, 23188060, 23234856
- ATP8A2 (ATPase phospholipid transporting 8A2): PMID 20374431, 21540339, 23485713, 24198377, 23580156, 21127387
- SGK1 (serum/glucocorticoid regulated kinase 1): PMID 20951116, 20511718, 20511718, 23735862, 23735862, 24556932
- CASP3 (caspase 3): PMID 22465121, 24639032, 20133763, 20133763, 20150630, 23209735
- KCNJ2 (potassium inwardly rectifying channel subfamily J member 2): PMID 23188060, 23188060, 23188060, 24556932, 24556932
- LEP (leptin): PMID 20454702, 23070544, 24405299, 20363880, 22178881
- ABCA1 (ATP binding cassette subfamily A member 1): PMID 20535530, 20535530, 24790080, 23220274, 20642861, 22223650
- F3 (coagulation factor III, tissue factor): PMID 21540189, 20697620, 24334764, 22053287, 22998223, 20605848
- IL10 (interleukin 10): PMID 22669326, 22669326, 25057496, 22594821, 24729478, 24729478
- RAB1A (RAB1A, member RAS oncogene family): PMID 23963534, 23963534, 21127387, 22914645, 21467191, 21467191
- KDR (kinase insert domain receptor): PMID 21519633, 23262137, 23262137, 21063020, 21063020, 23411345
- CDKN2A (cyclin dependent kinase inhibitor 2A): PMID 22570480, 20140196, 22209981, 20093398, 24369434, 24185178
- JAK2 (Janus kinase 2): PMID 21406183, 22613974, 22405821, 23543186, 23207989, 23711493
- SLC6A19 (solute carrier family 6 member 19): PMID 21964291, 20511718, 22407360, 23234856, 23234856
- RNASEH2A (ribonuclease H2 subunit A): PMID 23543752, 23572528, 22465121, 23761069, 23190214, 22022230
- SLC25A20 (solute carrier family 25 member 20): PMID 25019283, 21540339, 22234896, 22770883, 24405299, 23858006
